# primary ciliary dyskinesia 41

Organism: Xenopus laevis
Source: Alliance of Genome Resources disease annotations
Evidence codes: IEA electronic annotation

A primary ciliary dyskinesia characterized by hyperkinetic ciliary beat patterns, defects in ciliary orientation, chronic sinusitis, otitis media, and bronchiectasis that has material basis in homozygous or compound heterozygous mutation in the GAS2L2 gene on chromosome 17q12.

Associated genes (2):
- gas2l2.L (growth arrest specific 2 like 2 L homeolog): implicated via orthology, IEA based on GAS2L2 (Hsa)
- gas2l2.S (growth arrest specific 2 like 2 S homeolog): implicated via orthology, IEA based on GAS2L2 (Hsa)

Identifier: DOID:0111858
Synonyms: CILD41; GAS2L2-RELATED CONDITION
Parent terms: is a autosomal recessive disease; is a primary ciliary dyskinesia
